neonatal abstinence syndrome
Caenorhabditis elegans, Alliance of Genome Resources disease annotations

A withdrawal disorder that is characterized by a group of problems that occur in a newborn who was exposed to addictive illegal or prescription drugs while in the mother's womb or postnatally following the discontinuance of drug treatment.

Identifier: DOID:9828
Synonyms: drug withdrawal syndrome in newborn; Neonatal Abstinence Syndromes; Neonatal Passive Addiction; Neonatal Passive Addictions; Neonatal Substance Withdrawal; Neonatal Substance Withdrawals
Parent terms: is a withdrawal disorder; is a syndrome; is a substance-related disorder; is a Infant, Newborn, Diseases
Evidence codes: IEA electronic annotation

Associated genes (41):
- cyp-23A1 (CYtochrome P450 family): implicated via orthology, IEA based on CYP2B6 (Hsa)
- cyp-33A1 (CYtochrome P450 family): implicated via orthology, IEA based on CYP2B6 (Hsa)
- cyp-33B1 (CYtochrome P450 family): implicated via orthology, IEA based on CYP2B6 (Hsa)
- cyp-33C1 (CYtochrome P450 family): implicated via orthology, IEA based on CYP2B6 (Hsa)
- cyp-33C11 (CYtochrome P450 family): implicated via orthology, IEA based on CYP2B6 (Hsa)
- cyp-33C12 (CYtochrome P450 family): implicated via orthology, IEA based on CYP2B6 (Hsa)
- cyp-33C2 (CYtochrome P450 family): implicated via orthology, IEA based on CYP2B6 (Hsa)
- cyp-33C3 (CYtochrome P450 family): implicated via orthology, IEA based on CYP2B6 (Hsa)
- cyp-33C4 (CYtochrome P450 family): implicated via orthology, IEA based on CYP2B6 (Hsa)
- cyp-33C5 (CYtochrome P450 family): implicated via orthology, IEA based on CYP2B6 (Hsa)
- cyp-33C6 (CYtochrome P450 family): implicated via orthology, IEA based on CYP2B6 (Hsa)
- cyp-33C7 (CYtochrome P450 family): implicated via orthology, IEA based on CYP2B6 (Hsa)
- cyp-33C8 (CYtochrome P450 family): implicated via orthology, IEA based on CYP2B6 (Hsa)
- cyp-33C9 (CYtochrome P450 family): implicated via orthology, IEA based on CYP2B6 (Hsa)
- cyp-33D1 (CYtochrome P450 family): implicated via orthology, IEA based on CYP2B6 (Hsa)
- cyp-33D3 (CYtochrome P450 family): implicated via orthology, IEA based on CYP2B6 (Hsa)
- cyp-33E1 (CYtochrome P450 family): implicated via orthology, IEA based on CYP2B6 (Hsa)
- cyp-33E2 (CYtochrome P450 family): implicated via orthology, IEA based on CYP2B6 (Hsa)
- cyp-34A1 (CYtochrome P450 family): implicated via orthology, IEA based on CYP2B6 (Hsa)
- cyp-34A10 (CYtochrome P450 family): implicated via orthology, IEA based on CYP2B6 (Hsa)
- cyp-34A2 (CYtochrome P450 family): implicated via orthology, IEA based on CYP2B6 (Hsa)
- cyp-34A5 (CYtochrome P450 family): implicated via orthology, IEA based on CYP2B6 (Hsa)
- cyp-34A6 (CYtochrome P450 family): implicated via orthology, IEA based on CYP2B6 (Hsa)
- cyp-34A7 (CYtochrome P450 family): implicated via orthology, IEA based on CYP2B6 (Hsa)
- cyp-34A8 (CYtochrome P450 family): implicated via orthology, IEA based on CYP2B6 (Hsa)
- cyp-34A9 (CYtochrome P450 family): implicated via orthology, IEA based on CYP2B6 (Hsa)
- cyp-35A1 (CYtochrome P450 family): implicated via orthology, IEA based on CYP2B6 (Hsa)
- cyp-35A2 (CYtochrome P450 family): implicated via orthology, IEA based on CYP2B6 (Hsa)
- cyp-35A3 (CYtochrome P450 family): implicated via orthology, IEA based on CYP2B6 (Hsa)
- cyp-35A4 (CYtochrome P450 family): implicated via orthology, IEA based on CYP2B6 (Hsa)
- cyp-35A5 (CYtochrome P450 family): implicated via orthology, IEA based on CYP2B6 (Hsa)
- cyp-35B1 (CYtochrome P450 family): implicated via orthology, IEA based on CYP2B6 (Hsa)
- cyp-35B2 (CYtochrome P450 family): implicated via orthology, IEA based on CYP2B6 (Hsa)
- cyp-35B3 (CYtochrome P450 family): implicated via orthology, IEA based on CYP2B6 (Hsa)
- cyp-35C1 (CYtochrome P450 family): implicated via orthology, IEA based on CYP2B6 (Hsa)
- cyp-35D1 (putative cytochrome P450 cyp-35D1): implicated via orthology, IEA based on CYP2B6 (Hsa)
- cyp-36A1 (putative cytochrome P450 CYP36A1): implicated via orthology, IEA based on CYP2B6 (Hsa)
- dach-1 (CYtochrome P450 family): implicated via orthology, IEA based on CYP2B6 (Hsa)
- npr-24 (G-protein coupled receptors family 1 profile domain-containing protein): implicated via orthology, IEA based on OPRK1 (Hsa), OPRM1 (Hsa); IEA based on OPRM1 (Hsa)
- npr-28 (G-protein coupled receptors family 1 profile domain-containing protein): implicated via orthology, IEA based on OPRM1 (Hsa); IEA based on OPRK1 (Hsa), OPRM1 (Hsa)
- npr-32 (G-protein coupled receptors family 1 profile domain-containing protein): implicated via orthology, IEA based on OPRK1 (Hsa)
